xenobiotic transport across blood-brain barrier (GO:1990962)
Mus musculus, miEAA, GO Annotations indirect mature

microRNAs (1):
mmu-miR-30a-5p
